Tuberculosis, Meningeal
Homo sapiens, Enrichr library DisGeNET

Set type: genes associated with a disease
Resource: https://www.disgenet.org

Genes (25):
LTA4H, VEGFA, MMP9, HPD, TIMP1, ALOX5, LAMC2, NCAPG2, TRC-GCA24-1, CCL2, RNF34, TLR9, AGO2, ADA, MT1JP, CXCL8, TIRAP, TLR2, RHOF, VSX1, IFNG, CSF2, TNF, SPN, CCN6
